Organism: Mus musculus
Source: miEAA, miRBase Seed family mature

microRNAs (1):
mmu-miR-6983-3p

microRNA set: GAAUCAA
